PMC5979540 F6
Homo sapiens, Enrichr library PFOCR Pathways 2023

Study: PMC5979540
Set type: genes read from a pathway figure of a published paper
Resource: https://pfocr.wikipathways.org/

Genes (16):
- CCN2 (cellular communication network factor 2)
- TGFBR2 (transforming growth factor beta receptor 2)
- DVL2 (dishevelled segment polarity protein 2)
- AREG (amphiregulin)
- APC (APC regulator of Wnt signaling pathway)
- PI3 (peptidase inhibitor 3)
- DLG4 (discs large MAGUK scaffold protein 4)
- AFP (alpha fetoprotein)
- SMAD4 (SMAD family member 4)
- SMAD3 (SMAD family member 3)
- AMOT (angiomotin)
- MYC (MYC proto-oncogene, bHLH transcription factor)
- FRMD6 (FERM domain containing 6)
- AJUBA (ajuba LIM protein)
- WNT9A (Wnt family member 9A)
- BMP4 (bone morphogenetic protein 4)
